# GO0051150 regulation of smooth muscle cell differentiation

Organism: Mus musculus
Source: miEAA, miRWalk GO mature

microRNAs (10):
mmu-miR-20a-5p, mmu-miR-200a-3p, mmu-miR-141-3p, mmu-miR-200b-3p, mmu-miR-17-5p, mmu-miR-200c-3p, mmu-miR-758-3p, mmu-miR-429-3p, mmu-miR-324-3p, mmu-miR-106b-5p
